Organism: Homo sapiens
Source: DISEASES (Jensen lab), knowledge channel; confidence from 1 to 5

Genes annotated directly: confidence 5, MedlinePlus (4):
CCM2, KRIT1, PDCD10, RNF213

Term: ICD10:I679
